eukaryotic translation initiation factor 2 complex
Candida albicans SC5314, Gene Ontology annotations

Complex of three heterogeneous polypeptide chains, that form a ternary complex with initiator methionyl-tRNA and GTP. This ternary complex binds to free 40S subunit, which subsequently binds the 5' end of mRNA.

Identifier: GO:0005850
Synonyms: eIF-2; eIF2
Parent terms: is a protein-containing complex; part of cytoplasm
Aspect: cellular component
Evidence codes: IBA biological aspect of ancestor

Genes annotated directly: part of, IBA (4):
- GCD11 (translation initiation factor eIF2 subunit gamma)
- SUI3 (translation initiation factor eIF2 subunit beta)
- SUI2 (translation initiation factor eIF2 subunit alpha)
- CAALFM_C102430CA (uncharacterized protein)
